Set: terminal nucleus of the stria medullaris
Species: Mus musculus (genes given as human orthologs)
Database: Harmonizome dataset Allen Brain Atlas Adult Mouse Brain Tissue Gene Expression Profiles
Set type: tissue
Association: gene-tissue associations by differential expression of gene across tissues
Measurement: gene expression by in situ hybridization

High expression (725):
ULK3, ZBTB33, PCDH18, RXFP3, DICER1, ARHGAP27, TEX22, ASPM, NKAPD1, LGALS12, ANKRD65, ITGB3, ATXN7L3B, CYYR1, CEP68, PPP1R3A, COX19, NT5E, IFI44L, RNF186, FBXL18, ESR1, MAP3K11, CCNJ, TLX2,
FTSJ3, TNFRSF13C, MAGOHB, CPB2, ITGB6, TLL2, GALC, BAG2, CUTC, SZRD1, TFAP2E, HESX1, SLC30A1, GRAMD1A, GREB1, PHF13, CREB1, ERP27, PIERCE2, C4orf33, GPX1, PLA2G4F, TXNDC2, EIF4EBP1, NPB,
HNF4G, KLHL36, RMDN2, TOPORS, ACY1, SLC22A24, PRPF38A, ZSCAN20, CALCR, GNB3, NDFIP1, RWDD2A, SLC37A1, PCDH17, CCDC39, RBM14, MFSD2A, BSDC1, PLEKHA3, SPN, NLRP3, GALR1, MCM4, OIT3, PROM1,
SENP7, TFR2, ARL5B, BIRC2, ANKRD2, FRMPD2, FGD6, ZNF655, NIPAL4, EEF2KMT, SPEF2, PTBP1, PRMT1, GDPD2, AP1S3, CTH, ALDOC, COL25A1, PPAN, NT5C1B, TCF3, NAT8, TNFRSF10A, PDS5B, AMT,
GIMAP1-GIMAP5, BTLA, USP29, COMMD8, ZBTB5, KCNK16, GRIK1, ALDH3B1, SYCE3, RPS23, LGSN, RAB27B, MAP1S, HOXA4, XIRP2, REV3L, HOXA10, ASB7, OR4K5, RRM1, METTL1, KLHL21, CHD1L, FAIM, GALNT5,
TMEM190, ADCK5, ORMDL1, GEMIN5, TLR8, BEX1, ANKRD1, TCEA3, PIK3C2G, SART1, RSPH3, LPAR5, RFXANK, DDX55, TRIM55, SGSM1, OXT, ZMYM5, COL6A6, GTF2H3, N4BP2L1, IFNA4, BLOC1S2, GALNS, CISH,
LMOD3, USPL1, UBE3A, HSD11B1, TRH, ALPK3, SPINK5, FAM53C, DCP1B, DNAH1, FSTL5, MRPL43, DEDD, SCML4, SETD5, TCEA2, PHRF1, PUS7, UGT3A1, CADM1, PSMG1, TMEM86A, MRM2, TLR9, TBC1D10C,
SIGIRR, KLHL25, CRIM1, XRRA1, MARVELD2, REG4, FBXO47, SFXN1, FRAT1, PACC1, TSKU, GRID1, CMTR1, UGT2B7, MARCHF7, ARVCF, AGBL2, YDJC, THAP4, IQCB1, GPR22, RALB, UCN3, SLC35F4, C18ORF21,
DAPK2, CIRBP, TP53INP1, OTP, TARBP2, PALS2, NUDT16, DNTT, DOCK6, DOCK2, CACFD1, LRCOL1, GPR50, ITGA10, BRWD1, HDGFL3, PLAAT1, PCDH8, CDK5RAP3, IL27RA, ALOX15, RER1, ZNF846, MESD, LIMK1,
GNL3L, CYP1A1, FBXO10, LAMA4, OR2T8, P2RX1, NUP205, CEBPA, BRD1, ARHGAP4, URI1, PRPSAP2, CNPY3, RUFY4, ESR2, AAMP, SLC44A2, GLT6D1, TEAD2, TRAPPC14, CD99L2, FGFRL1, RABIF, RNASE13, CCDC182,
TENT5A, SLC13A5, GPR139, E2F3, ARHGAP36, CATSPERG, CPSF4, RPL3L, VCL, ADAM30, SCG5, PPM1M, ATOH1, SHE, MEMO1, AVP, TRA2B, CENPM, PGRMC1, EEF1B2, RPP40, IFT74, CD163, PIK3IP1, RNPEP,
NAA30, PPT1, ZBTB34, FOXD4, CCNA2, CFAP77, MYCL, ADAMTS18, SPATA9, SMAD5, ACTL7B, PPWD1, PYROXD2, SLC25A29, TMPRSS15, GPALPP1, ADAM21, DPY19L2, CPT1B, GALR2, SGCZ, TAF9B, PCDHGC4, SH3BP5L, NEUROG3,
HSPA13, BCAP29, GAD2, PATL2, NIPAL3, MTX2, KRT8, IRF8, PIWIL2, FNDC9, CPA4, IL10RB, TPMT, TBCK, PRSS50, SSBP4, STOX1, LRRC10, TPO, PRF1, GABRQ, CYBB, ZFR2, CASD1, SURF4,
TGDS, DERL3, CTXN2, MSLN, N4BP1, TNFAIP3, CMIP, OR51I2, GLG1, USP30, VAX1, ERG, NAA16, NCR1, IPO9, CAPZA3, KAT2A, LRRC15, TAC3, MAGEL2, TFDP1, BMP10, C14orf39, TMEM175, PCDHGB5,
PEX3, RHBDD2, AMY2B, HPF1, TMED1, QPCTL, SPEM2, CDK2, GABRG1, AP4M1, CCNC, SNTB2, SGO2, PGR, MMP7, P2RY2, ZNF383, SMARCA4, CDKN2C, ERBB4, POT1, ZDBF2, TDRD6, MAFK, LTO1,
NPBWR1, GPR101, TRPM6, AQP8, RNASE10, VSIG2, HEATR1, SYT4, ARID3A, IFIT1, SOX12, ATP1B4, ASIC3, USP27X, MTIF3, EPM2AIP1, UNC5D, MRNIP, TYMS, KCNA5, GRTP1, NENF, CPA5, CCDC15, ANGPT1,
CYP21A2, LILRB4, ASB15, SDK1, SPMAP2, NTSR2, VPS72, CSPP1, MRGPRE, FGF23, AGR2, POLD1, RFTN1, SLC8A3, MTTP, BANK1, LOC730159, SNAPC2, GART, FGF14, RAB9B, SLC16A7, PPP6C, ZNF593, CCT6B,
TAF1A, AGA, PMCH, WT1, DLG5, SEC61G, C17orf58, ABCD1, ABCD3, MEOX2, EBNA1BP2, IL18BP, MS4A5, TNFAIP2, FREY1, C14orf180, SETD4, ENO4, NPHP3, PLK4, HK3, TSR2, DNAJB9, GP2, POF1B,
CD79B, DYTN, NPR2, SLC15A4, KISS1R, CACNA1B, PNMA5, GLRA2, ALDOB, GKAP1, TRPM5, MOSMO, OTOF, TMEM183A, ANKRD23, SRSF1, ATP13A4, KDM5A, TCTN2, RPN2, IMPG1, BATF3, IL36R, SORCS1, EPB41L4B,
PODXL2, EXOC3L2, CPLANE1, COL15A1, ERN1, C19orf44, SDR16C5, SYTL4, RHBG, ZFP82, NAGS, PRPF19, TMEM119, NKTR, STARD3NL, USHBP1, DAP, GNPDA2, CD207, CRELD2, MEIG1, TCF21, MAP6D1, MAN2B2, LRRC25,
PNOC, EPO, CTC1, TMEM258, VCPKMT, SIM1, FAM229B, TEDDM1, GNG2, DONSON, SLC28A3, ATG16L2, SBF2, CWC15, GPR17, OTOR, FGF4, PRG3, SP4, BLCAP, TEX56P, HMGB4, PDGFRA, SCN7A, CAPN6,
ERP29, CHAF1B, ISYNA1, ZNF689, ZNF726, CD300C, ZMYND19, PKN2, FEZF1, EID2B, ACIN1, SELP, CCDC138, FAM50A, PEX7, CNN2, VPS13C, ICA1L, XPR1, TMIE, DDX24, PARP2, BPI, CD180, DUSP11,
TAAR5, ZFR, WTIP, LIN28B, CDRT4, CHRNA10, NASP, MTIF2, SEZ6L, KIAA1328, SNX31, TGM4, WNT16, CR1L, CHRNA2, RSBN1L, C1QTNF7, KIF2C, ST7, CCSER1, TRO, SHMT1, PKD1L1, FAP, CSF1,
KPRP, ACVRL1, NGB, HS6ST2, PLAC8L1, ZDHHC21, BLK, DOCK7, ARL4A, MORC3, OR4C45, CCT7, CRHR2, EFNA5, TEX36, RAB24, PHC3, TMEM54, BARX2, MID2, BAIAP2L2, IBSP, MAPKAPK5, HM13, ECE2,
USP11, NUP88, GPR146, CIB2, RPS21, CFAP161, APOBEC3B, GLRA3, DCC, TNNT2, WDR6, XPO1, WDR33, CRTC3, RPS6KA4, TXNDC11, PYY, TBX2, CYB561D1, SLC39A11, NCOA5, ANAPC4, PNMA3, GDF15, NTPCR,
TMEM215, GIMAP8, GALNT16, ARMC10, AHCY, ADHFE1, XRCC4, GC, RCN1, SLC12A1, SLC17A9, CEACAM20, CATSPER3, PFDN4, METTL2A, POC1B, RCCD1, CCDC90B, MYG1, FSCN2, MRM3, CES3, TNFSF18, ZMYM6, SPINDOC,
CEP170, MBD3L1, CASP4, PLA2G6, DYNC2H1, TAGLN2, FXYD6, ERH, FOXM1, PAFAH1B2, LTF, SSC5D, NCAM1, GUCD1, TBC1D16, RESP18, MKNK1, SERAC1, MNMIP1, PEX12, AMHR2, CREB3L2, CCDC125, TOX4, SNX4,
RNF40, AWAT2, ZNF773, GAN, NPC1L1, PBX1, HOGA1, XPC, TRPC5, SEC61A2, GPX3, CCL24, CLDND2, SLIRP, CCT5, KLHDC8B, PARD6B, PPP1R14C, PGLS, PNMA2, NOS3, TP73, CYP17A1, GPR62, POLR1D,
SNCAIP, RAD51B, DNMT3B, TUT1, GHRL, RBM12, CDH23, RPS15, RPE65, P3H3, COLEC11, OR9Q1, MYL2, SPDEF, CRB1, CDK5RAP1, COL22A1, RNF183, NTS, ZNF483, MPZL1, FAM209B, TRIM40, ZCCHC12, HERC1

Low expression (536):
BLZF1 PSD4 KIAA0825 RAB11A IPO11 TMEM69 ABCD2 CDC42BPB ZKSCAN3 CLIC3 MANEA FSIP1 ZBTB35 LAMTOR3 NLRP2 PRCP B3GALT4 SLC25A37 CCNO MAN2A1 UTP14A HSPBAP1 OR2C1 RHOH EGLN3
MAGEB18 SCNN1B PIGG SLURP1 SOCS4 PFAS EDARADD ZNF277 TUBD1 NCF1 URB1 CCR9 DNA2 SEPTIN5 LRIG2 GPR174 OR4E2 STX19 GRAMD2A SERPINA7 ABCB8 ZNF317 IKZF5 RAB3IP KRT76
MCTS1 TDRD9 CXCR5 STAG1 CLRN1 RGS14 WDR44 MS4A1 CLPB SIAH2 PPP4R3B XPO4 DDX20 IQCK CCNG2 LOC101928761 OSR1 ALG1 PRADC1 JAG1 PODN PRR29 ZC3H8 CFAP221 ENDOV
ARMC3 WWP1 ARL13A BRI3 PFKFB2 TNMD CA5B KLHL31 PACRG NOTUM CRTAM HMGCL MBD1 BACH2 USF3 MYBPHL ERF TPX2 STARD13 SYVN1 UTP25 PLEK CCT8L2 MSANTD1 CYB5D2
HAUS3 RGS18 NAALADL2 PATJ UBE2D1 OCSTAMP OR11A1 WRAP53 KDM4C MED20 BARX1 ECM2 FBXO16 SGMS2 SSTR5 MLXIP USP44 ANTXR1 WDFY2 BZW2 GK5 ACP3 KYAT3 SKI TEX55
TOMM22 RNF182 EML4 NOTCH2 OR5I1 OR51T1 PCDHA2 HEMK1 PARP10 MOCOS CDC37 CD177 ZNF326 SCARF2 ENO1 YTHDF1 CFAP57 FBXO46 PABPC4L ZNF8 ADCY1 RGR OVOS2P TRIM6 DNAH14
TRIM33 G6PC2 CFL1 MANBA HEPH PTCD3 RBPJ GZMK RGS6 TSPAN9 COPS9 CSTF1 PHF24 ZBTB10 TMEM267 TMC2 FAF1 FBXO43 PCDHB16 KAZALD1 FBXL15 ARHGEF37 QRICH2 ATP6V1G3 EPN3
ZC3H4 MRPS2 ABCG8 GPHB5 TRIM45 EHMT2 TKTL2 PRRG4 TMEM87A MYOG KCNJ11 SLC25A46 FBXW9 INTS6L SUN2 NUP133 NUFIP2 C11orf87 MYOM2 TIPRL KRT73 SH2D1B ZCWPW1 UBE2G1 LRRC57
MTPAP TTPA CKB LRRTM3 ATP8B1 C3 ABO SSTR3 SLC6A14 ARHGAP10 ADGRF2P PACSIN3 VAV2 IGFBP6 LGI4 CPS1 RLIG1 MRPL55 EXOC2 LSMEM1 PIBF1 PLPP6 IL5RA CD2 VTI1A
SELENOI GNB5 TNFAIP8 MTHFD1L LDLRAD4 DEXI PABPC1 CRIPT EFCAB14 NFIC TNFRSF25 OTOP1 ZNF180 ZNF282 FAAP24 ZBTB39 PAX5 MRO CYP2R1 GNA13 ATP2C1 ABCA6 RALGPS1 JHY CEP72
VPS26C ACTC1 KRT35 MAPK13 JMJD4 CAPN1 PCDHGA7 CFLAR ADCY9 GTPBP3 STK39 ACOX2 RAD52 OR2V2 SCUBE1 NFIB PYGO2 ANXA1 THG1L CEP43 YEATS4 RAP1B PAXBP1 TAMM41 CCDC33
NETO2 H2BC7 NAPSA TIMM21 PFKFB1 RSRC1 MTUS1 PPP3CC LTB MTHFD2L GTF2E1 STAP2 BOP1 TRIML1 CDK5RAP2 MREG REEP4 RPS6KA3 OXGR1 BIRC7 DPPA5 PAIP1 NFATC4 LIN28A USP42
CLEC12B LIM2 SPIRE1 PIPOX ABHD6 UBAP1 ADIPOR1 FHIP1A ZNF438 SCGB1A1 TMEM202 CHCHD7 ADAMDEC1 ZFP62 ACKR4 TCF23 AGTPBP1 MDFIC KLHDC7A LAMC2 MZB1 KCNJ3 PTGER3 ZNF770 SWSAP1
WLS SORT1 KDM7A OAZ3 PGS1 GAB2 LYSMD3 TRIM60 RIMS4 RWDD1 CHRNA5 KLK14 RAB23 BICD2 OTC SERF2 ARL6IP6 OPA3 HSPB2 MED23 TTC39B CSRP3 OTOP2 CELSR2 VSIG1
TIRAP TRDN HSD17B1 AVPR2 APOBEC2 MOB3C SCN8A RILPL2 ZNF780B SFRP1 SH3PXD2A PTGIS NTNG2 PDGFA EHBP1 CPM GBP6 SLC4A7 RIGI TTBK1 CCDC174 HARBI1 LMNB1 FBXO34 SEMA3E
CIAPIN1 TRAK1 UFM1 RNASEH2B ARHGEF28 ZNF382 PGBD5 TSPAN12 F9 PEAR1 PAQR3 OFD1 SMAD3 NOL10 P3H2 NIF3L1 FXYD3 P2RX4 LOC100652824 CCNI NOX1 MRC2 OSM NUP54 PORCN
GPX6 ODAD1 SUCNR1 ZNF672 SLC37A4 RMND5A HECW2 KCNMB2 DIABLO NPHP4 GATA6 TMEM232 TRIM37 TREML2 CCSER2 PRRT3 NRCAM ETV6 SLC10A6 MON1A FGFR1OP2 FAM162B RIBC1 ZMAT3 MRE11
GPCPD1 GXYLT2 RBAK SCFD1 SLC12A8 GRIN2A SLC22A16 SMAD1 GPAM CLEC4F KIF1C TNFRSF21 TIMD4 PCYT1A CNTF VPS13A KHDC4 FMR1 NRN1L BRPF1 SH2D4B HKDC1 CLDN10 ASGR1 VSIG8
SUPT4H1 ACTN4 KRT82 ADAT2 EIF3J INPP5J PPARG LIF TNS4 SAMM50 TSEN54 TSNAXIP1 MCM2 TRADD APAF1 RHOU ARHGAP32 WNT10B LRRIQ3 FAAH MKNK2 RBIS INSR CACNB4 SUCLG2
PGCKA1 AOPEP SHPK ATAD2 RCC2 AHNAK2 LGI2 LMOD2 UEVLD RAB11B TM2D1 SLC7A6OS POLR3A CCDC126 ASAP1 BRSK2 ITGB1BP2 TMEM225 TDO2 WASF3 SAXO4 PLEKHO1 FRMD6 MBNL3 KBTBD2
DDX60 SESN2 SLC25A5 PHPT1 RTF2 DHDH LDLRAD3 MYOC CD164L2 SYNGR4 SEC14L3 PRDX4 BMAL1 RPUSD1 SAPCD2 ECI1 PRKAG1 POLR1F SIAH3 CCR7 FAM131B SUDS3 DLGAP2 RNF112 COMMD9
POLRMT LRRC61 USP15 COG6 TAF2 C17orf67 SCEL NDUFV1 SDHAF3 PPM1B TTC9
